Set: MP_ABNORMAL_EXOCRINE_PANCREAS_PHYSIOLOGY
Species: Mus musculus
Database: MSigDB 2026.2.Mm, Mammalian Phenotype Ontology
Description: any functional anomaly of the acinar gland portion of the pancreas that secretes digestive enzymes
Exact source: MP:0010148

Members (11):
- Ahcyl1 (S-adenosylhomocysteine hydrolase-like 1)
- Cd36 (CD36 molecule)
- Sec23b (SEC23 homolog B, COPII coat complex component)
- Ccpg1 (cell cycle progression 1)
- Slc8a1 (solute carrier family 8 (sodium/calcium exchanger), member 1)
- Ubr1 (ubiquitin protein ligase E3 component n-recognin 1)
- Bhlha15 (basic helix-loop-helix family, member a15)
- Eif2ak3 (eukaryotic translation initiation factor 2 alpha kinase 3)
- Sec16a (SEC16 homolog A, endoplasmic reticulum export factor)
- Pdx1 (pancreatic and duodenal homeobox 1)
- Serpini2 (serine (or cysteine) peptidase inhibitor, clade I, member 2)
